# chemical homeostasis (GO:0048878)

Organism: Caenorhabditis elegans
Source: WormEnrichr library GO Biological Process AutoRIF Predicted zscore
Set type: genes predicted for the term from their co-expression with genes already linked to it

Genes (200):
nrx-1, seb-3, ncs-2, bam-2, unc-77, olrn-1, mpz-1, gpcp-1, dmsr-1, ZK470.2, lin-18, egl-2, fbxa-24, K05F1.6, M02E1.1, dop-2, kcnl-1, syx-2, klu-2, lin-59, C44H9.5, rbf-1, cdka-1, C34F6.10, R05G6.10,
unc-49, plc-1, aex-3, egl-44, aexr-3, spv-1, lin-14, jnk-1, jun-1, pdf-1, pde-3, clh-2, nhr-6, sbt-1, C26D10.6, ptl-1, camt-1, gbb-1, inx-1, nssp-70, egl-19, F54G2.1, xbx-5, ncr-1, snt-4,
ncx-4, unc-79, tps-1, tom-1, klp-4, ace-2, shl-1, pef-1, unc-73, ZC581.9, ipla-7, unc-43, kin-2, frpr-5, hir-1, rgs-6, nhr-3, pghm-1, scd-2, clip-1, unc-7, T07F12.4, unk-1, F28C1.3, F32B5.6,
ida-1, F46G10.2, abts-3, nca-2, clp-4, DH11.5, dmsr-8, ckr-2, dlk-1, lgc-39, amt-3, F20D6.8, nhr-1, tpa-1, unc-53, exp-2, hda-4, kin-1, kvs-3, cab-1, ist-1, T28D6.5, gar-2, prhg-1, unc-10,
K02A6.3, K03A11.5, tpra-1, mef-2, arcp-1, vhp-1, F10E7.9, nep-26, gfrl-1, kcc-2, atln-2, pde-1, nrsn-1, egl-10, pde-6, jip-1, saeg-1, pitp-1, tent-5, unc-64, mgl-2, daf-5, mfsd-6, rskn-2, egl-8,
lec-3, twk-2, lgc-50, jph-1, nlp-8, R13H4.5, cha-1, unc-80, mgl-3, unc-9, marc-5, gbb-2, ilcr-1, igeg-1, nlg-1, fbxl-1, slo-2, unc-104, sma-9, hlh-11, gpa-7, cest-26, nlp-14, cpna-5, F21D12.3,
pdfr-1, hif-1, F32B5.7, gar-1, unc-14, H10E21.5, aat-5, sipa-1, shk-1, dgk-5, unc-18, F07H5.4, lev-10, glb-24, trk-1, qui-1, rpy-1, unc-103, nep-21, egl-21, unc-2, nep-11, kin-29, acs-17, Y105C5A.15,
tax-6, dop-5, hlh-30, nfki-1, unc-13, gpa-3, unc-36, unc-58, R02F11.2, npr-2, ceh-18, nhr-88, srr-4, R06C1.6, T13H5.1, T12A7.2, nhr-45, ZC443.4, R11F4.1, pde-4, tmc-1, lim-9, nhr-120, dyn-1, npr-28
